# interleukin-22-mediated signaling pathway

Organism: Bos taurus
Source: Gene Ontology annotations
Aspect: biological process
Evidence codes: IEA electronic annotation

The series of molecular signals initiated by interleukin-22 binding to its receptor on the surface of a target cell, and ending with the regulation of a downstream cellular process, e.g. transcription.

Genes annotated directly (2):
- IL22RA1 (interleukin 22 receptor subunit alpha 1): involved in, IEA
- IL22RA2 (interleukin 22 receptor subunit alpha 2): involved in, IEA

Identifier: GO:0140865
Synonyms: IL-22-mediated signaling pathway; interleukin-22-mediated signalling pathway
Parent terms: is a cytokine-mediated signaling pathway
